syntaxin-1 binding (GO:0017075)
Mus musculus, miEAA, GO Annotations indirect mature

microRNAs (86):
- mmu-miR-320-3p
- mmu-miR-369-3p
- mmu-miR-124-3p
- mmu-miR-5116
- mmu-miR-1903
- mmu-miR-152-3p
- mmu-miR-494-3p
- mmu-miR-3066-5p
- mmu-miR-324-3p
- mmu-miR-297c-5p
- mmu-miR-19b-3p
- mmu-miR-339-5p
- mmu-miR-451a
- mmu-miR-329-3p
- mmu-miR-148b-3p
- mmu-miR-7a-5p
- mmu-miR-1195
- mmu-miR-148a-3p
- mmu-miR-7a-2-3p
- mmu-miR-758-3p
- mmu-miR-881-3p
- mmu-miR-24-3p
- mmu-miR-297b-5p
- mmu-miR-465c-5p
- mmu-miR-5134-5p
- mmu-miR-665-3p
- mmu-miR-3473a
- mmu-miR-297a-5p
- mmu-miR-434-3p
- mmu-miR-9-5p
- mmu-miR-362-5p
- mmu-miR-466i-5p
- mmu-miR-374b-5p
- mmu-miR-205-5p
- mmu-miR-760-5p
- mmu-miR-743a-3p
- mmu-miR-466d-5p
- mmu-miR-185-5p
- mmu-miR-223-3p
- mmu-miR-17-5p
- mmu-miR-804
- mmu-miR-10b-5p
- mmu-miR-7a-1-3p
- mmu-miR-3097-3p
- mmu-miR-1933-3p
- mmu-miR-362-3p
- mmu-miR-1960
- mmu-miR-7b-5p
- mmu-miR-16-5p
- mmu-miR-136-5p
- mmu-miR-19a-3p
- mmu-miR-466l-5p
- mmu-miR-882
- mmu-miR-34b-5p
- mmu-miR-298-5p
- mmu-miR-741-3p
- mmu-miR-26a-5p
- mmu-miR-466k
- mmu-miR-190a-5p
- mmu-miR-340-5p
- mmu-miR-453
- mmu-miR-709
- mmu-miR-465a-5p
- mmu-miR-3069-5p
- mmu-miR-342-3p
- mmu-miR-717
- mmu-miR-181a-5p
- mmu-miR-5135
- mmu-miR-207
- mmu-miR-149-5p
- mmu-miR-292a-5p
- mmu-miR-425-5p
- mmu-miR-743b-3p
- mmu-miR-129-5p
- mmu-miR-410-3p
- mmu-miR-3089-5p
- mmu-miR-344e-3p
- mmu-miR-10a-5p
- mmu-miR-344d-3p
- mmu-miR-290a-5p
- mmu-miR-15a-5p
- mmu-miR-465b-5p
- mmu-miR-34c-5p
- mmu-miR-466n-5p
- mmu-miR-301b-3p
- mmu-miR-34a-5p
